Organism: Homo sapiens
Source: CellMarker 2.0
Tissue: Bone marrow
Condition: normal

Marker genes (1):
- PLEK (pleckstrin): experiment (PMID 32997960)

Cell type: Megakaryocyte progenitor cell, Bone marrow
Cell Ontology: CL:0000553
Papers: MYC Promotes Bone Marrow Stem Cell Dysfunction in Fanconi Anemia. Cell stem cell 2020 (PMID 32997960)
